Gene list: CHMP4B
Species: Homo sapiens
Database: Harmonizome dataset Pathway Commons Protein-Protein Interactions
Description: charged multivesicular body protein 4B. This gene encodes a member of the chromatin-modifying protein/charged multivesicular body protein (CHMP) protein family. The protein is part of the endosomal sorting complex required for transport (ESCRT) complex III (ESCRT-III), which functions in the sorting of endocytosed cell-surface receptors into multivesicular endosomes. The ESCRT machinery also functions in the final abscisson stage of cytokinesis and in the budding of enveloped viruses such as HIV-1. The three proteins of the CHMP4 subfamily interact with programmed cell death 6 interacting protein (PDCD6IP, also known as ALIX), which also functions in the ESCRT pathway. The CHMP4 proteins assemble into membrane-attached 5-nm filaments that form circular scaffolds and promote or stabilize outward budding. These polymers are proposed to help generate the luminal vesicles of multivesicular bodies. Mutations in this gene result in autosomal dominant posterior polar cataracts.[provided by RefSeq, Oct 2009] (NCBI Entrez Gene Database, 128866)
Link: http://www.ncbi.nlm.nih.gov/gene/128866
Set type: interacting protein
Association: protein-protein associations from low-throughput or high-throughput protein-protein interaction data
Measurement: association by data aggregation

Genes (801):
AARS1, ABCE1, ABO, ACADVL, ACAT1, ACBD5, ACO2, ACP1, ACSL3, ACSL5, ACSM3, ACTB, ACTC1, ACTG1, ACTN1, ACTN4, ACTR2, ACTR3, ADAMTSL4, ADAP1, ADD1, ADD3, AFDN, AGPS, AHNAK,
AIMP2, AIP, AK2, AKR7A2, AKT1, ALDH18A1, ALDH1B1, ALDOA, ALYREF, ANKHD1, ANKRD17, ANP32B, ANXA1, ANXA11, ANXA6, AP1B1, AP2A1, AP2B1, AP2M1, AP2S1, AP3D1, AP3S1, APOE, APRT, ARCN1,
ARF1, ARF3, ARF4, ARF5, ARF6, ARHGAP1, ARHGAP8, ARHGEF7, ARL1, ARL2, ARPC3, ATAD3A, ATP1A1, ATP5F1A, ATP5F1B, ATP5F1C, ATP5ME, ATP6V0A1, ATP6V1A, ATP6V1B1, ATP6V1B2, ATP6V1C1, ATP6V1D, ATP6V1E1, ATP6V1G1,
ATP6V1H, ATXN2L, B3GAT3, BANF1, BLVRB, BOLA2, BROX, BUB3, BYSL, BZW1, BZW2, CACYBP, CAD, CAND1, CAPN1, CAPNS1, CAPRIN1, CAPZA1, CAPZB, CBL, CBX3, CCAR1, CCT2, CCT3, CCT4,
CCT5, CCT6A, CCT7, CCT8, CD2AP, CD44, CD46, CD63, CD81, CD9, CDC42, CDC42BPB, CDH1, CDK1, CFL1, CHCHD3, CHD4, CHMP1A, CHMP1B, CHMP2A, CHMP2B, CHMP3, CHMP4A, CHMP4C, CHMP5,
CHMP6, CIRBP, CLDN3, CLIC1, CLTA, CLTC, CNBP, CNN2, CNOT1, CNOT9, COASY, COPA, COPB1, COPB2, COPZ1, CORO1C, CPNE1, CPSF7, CPT1A, CRKL, CSE1L, CSK, CSNK1A1, CSNK2B, CTNNB1,
CTNND1, CTSD, CTSH, CUL3, CYCS, CYFIP1, CYTH1, CYTH2, CYTH3, DARS1, DAZAP1, DBN1, DDOST, DDX1, DDX17, DDX18, DDX21, DDX39B, DDX3X, DDX42, DDX5, DDX6, DECR1, DHX15, DHX16,
DHX30, DIAPH1, DNAJC13, DNAJC5, DNAJC7, DNM2, DNMT1, DRG1, DSTN, DTYMK, DUSP23, DYNC1H1, DYNC1I2, DYNC1LI1, DYNC1LI2, EBNA1BP2, ECPAS, EDC4, EEF1B2, EEF1D, EEF2, EFTUD2, EHD1, EHD4, EIF2S1,
EIF3A, EIF3C, EIF3D, EIF3E, EIF3I, EIF3K, EIF3L, EIF4A3, EIF4E, EIF4G1, EIF4G2, EIF4H, ELAVL1, EMD, EML4, EPB41L2, EPCAM, EPN1, EPRS1, EPS15, EPS15L1, ERAP1, ERLIN1, ESD, ESYT1,
ETF1, ETHE1, EXOSC9, EZR, FANCI, FAR2, FARSB, FASN, FBL, FDFT1, FEN1, FERMT3, FKBP4, FLNA, FLNB, FLNC, FLOT1, FNTA, FSCN1, FTH1, FUBP1, FUBP3, FUS, G3BP1, G6PD,
GALK1, GANAB, GAPDH, GART, GBA1, GCN1, GET4, GGH, GLRX3, GMPS, GNAI3, GNB1, GNB1L, GNPAT, GOLGA7, GP1BB, GRB2, GSTK1, GSTP1, GTF2B, H1-10, H1-4, H2BC13, H3-4, H4C6,
HADHA, HADHB, HBA2, HBE1, HBG1, HBG2, HBZ, HEATR1, HIP1, HIP1R, HIPK2, HK2, HLA-A, HLA-B, HLA-H, HMGA1, HMGB2, HNRNPA0, HNRNPA1, HNRNPA2B1, HNRNPA3, HNRNPAB, HNRNPC, HNRNPD, HNRNPDL,
HNRNPH1, HNRNPH3, HNRNPK, HNRNPL, HNRNPM, HNRNPR, HNRNPU, HP1BP3, HSD17B10, HSD17B4, HSDL2, HSP90AA1, HSP90AB1, HSPA1B, HSPA5, HSPA8, HSPA9, HSPB1, HSPD1, HSPE1, HTT, IARS1, IFIT5, IGF2BP1, IGF2BP2,
IGF2R, IGHG1, ILF2, IMMT, INPPL1, IPO5, IPO7, IQGAP1, IQGAP2, IST1, ITGA2, ITGA3, ITGA4, ITGA5, ITGA6, ITGB1, ITGB4, ITSN2, KHSRP, KIDINS220, KIF2C, KIF5B, KPNA2, KPNB1, KRAS,
KRT16, KRT19, KRT2, KRT6A, KRT8, KRT9, LAMP1, LAMP2, LAMTOR1, LARP1, LARS1, LBR, LDHA, LGALS1, LGALS3, LGALS4, LLGL2, LMNA, LMNB1, LONP1, LRPPRC, LRRC57, LRRC59, LRRFIP1, LSM3,
LYPLA1, LYPLA2, MACF1, MACROD1, MACROH2A1, MAGED2, MAP4, MAPK1, MAPRE1, MARCKSL1, MARS1, MATR3, MBNL1, MCM2, MCM4, MCM5, MCM7, MDN1, MEMO1, MIF, MITD1, MRPL19, MRPL43, MRPS23, MRTO4,
MSN, MTHFD1, MTREX, MVP, MX1, MYBBP1A, MYH14, MYH9, MYL12A, MYL6, MYL6B, MYO18A, MYO1B, MYO1D, MYO1E, MYO3B, MYOF, NAA15, NAA38, NACA, NAPA, NCSTN, NDUFA2, NDUFS1, NDUFS3,
NIPSNAP1, NIPSNAP2, NOLC1, NONO, NOP56, NQO1, NSDHL, NSF, NSUN2, NTPCR, NUCLEOLIN, NUDC, NUDT21, NUDT4, NUP155, NUP188, NUP210, NUP214, NUP93, PABPC1, PABPC4, PAFAH1B3, PAICS, PARP1, PCBP1,
PCBP2, PCM1, PCMT1, PDCD10, PDCD6, PDCD6IP, PDHA1, PDS5A, PDZD8, PES1, PFDN2, PFKL, PFKP, PFN1, PGAM1, PGAM5, PHB1, PHB2, PHF5A, PHGDH, PHLDB1, PI4KA, PIAS2, PICALM, PIGS,
PIK3R2, PIN1, PITPNB, PKM, PKN2, PKP4, PLBD1, PLEC, PLEK2, PLLP, PLS1, PLXNB2, PMVK, PNP, POTEE, PPA1, PPIA, PPID, PPIH, PPIL1, PPP1CA, PPP1CB, PPP1CC, PPP2R1A, PPT1,
PRDX1, PRDX2, PRDX6, PRKAR1A, PRKDC, PRMT1, PRMT5, PRPF3, PRPF8, PRRC1, PRRC2C, PSMA1, PSMA4, PSMA7, PSMB1, PSMB2, PSMC5, PSMC6, PSMD11, PSMD12, PSMD13, PSMD2, PSMD3, PSMD9, PSME3,
PTBP1, PTGES2, PTGES3, PTGFRN, PTPN11, PTPN23, PTPN9, PUM1, PYCR1, QARS, QKI, RAB10, RAB11A, RAB1A, RAB21, RAB22A, RAB35, RAB5B, RAB5C, RAB6A, RAB7A, RAB8A, RABL6, RAC1, RAC2,
RACK1, RALA, RALB, RAN, RANBP1, RANGAP1, RAP1B, RAP2B, RARS1, RAVER1, RBM14, RBM3, RBM4, RBMX, RCC1, RCC2, RDX, REPS1, RFC4, RHEB, RHOC, RHOG, RPA1, RPL10, RPL10A,
RPL11, RPL12, RPL13, RPL13A, RPL15, RPL17, RPL18, RPL18A, RPL19, RPL21, RPL22, RPL23, RPL23A, RPL26, RPL3, RPL30, RPL31, RPL32, RPL35, RPL38, RPL4, RPL5, RPL6, RPL7, RPL7A,
RPLP0, RPN1, RPN2, RPRD1B, RPS11, RPS13, RPS14, RPS15A, RPS18, RPS19, RPS2, RPS20, RPS21, RPS23, RPS24, RPS26, RPS27, RPS27A, RPS28, RPS3, RPS3A, RPS4X, RPS5, RPS6, RPS7,
RPS9, RPSA, RRAS, RSL1D1, RUVBL2, S100A11, S100A7, S100A8, SAMHD1, SAR1A, SAR1B, SARNP, SARS1, SART3, SCAP, SCARB2, SCCPDH, SCP2, SCRIB, SDCBP, SDHA, SDHB, SEC22B, SEC24C, SEC31A,
SEPTIN11, SEPTIN2, SEPTIN7, SEPTIN9, SERPINA3, SF1, SF3B3, SFPQ, SFXN1, SGPL1, SLC25A1, SLC25A24, SLC25A3, SLC25A5, SLC2A1, SLC35F6, SLIRP, SLK, SMARCA4, SMARCA5, SMCHD1, SNAPIN, SND1, SNRNP200, SNRNP70,
SNRPD1, SNRPD2, SNRPD3, SNRPF, SNX2, SNX3, SNX5, SPTAN1, SPTBN1, SQOR, SRI, SRM, SRP14, SRP54, SRP68, SRP72, SRP9, SRPK1, SRSF1, SRSF6, SRSF9, SSRP1, STAMBP, STARD10, STAT5B,
STIP1, STMN1, STOM, STON2, STX3, STX8, STXBP5, SYK, SYNCRIP, TACSTD2, TAGLN2, TARDBP, TARS1, TBC1D15, TBC1D4, TCERG1, TCP1, TFAM, TFRC, TIAL1, TLN1, TM9SF1, TMEM109, TMEM192, TMEM33,
TMOD2, TMOD3, TMPO, TNPO1, TOMM34, TOP1, TOP2A, TPD52, TPD52L2, TPM3, TPR, TRAP1, TRAPPC3, TRIM28, TSPAN8, TTC39B, TTC9C, TTLL12, TUBB, TUBB4B, TUBB6, TUFM, TXN, TYMS, U2AF2,
UBA52, UBAP2L, UBB, UBC, UBE2I, UBE2M, UBE2N, UBE2NL, UBL5, UBR4, UCK2, UPF1, USP54, USP8, UTP18, VAMP7, VAMP8, VAPA, VARS1, VASP, VCAM1, VCL, VCP, VDAC1, VDAC2,
VIM, VPS35, VPS4A, VPS4B, VPS51, VSNL1, VTA1, VTI1B, WASHC2C, WASHC3, WASHC4, WDR36, XPO1, XPO5, XPO7, XRCC5, XRCC6, YARS1, YBX1, YES1, YTHDF2, YWHAB, YWHAE, YWHAZ, ZC3H15,
ZYX
